Gene list: Abnormal Intramembranous Bone Ossification MP:0008273
Species: Mus musculus
Database: Enrichr library MGI Mammalian Phenotype Level 4 2024
Set type: genes associated with a phenotype
Resource: http://www.informatics.jax.org/

Genes (16):
- Amer1 (APC membrane recruitment 1)
- B3glct (beta-3-glucosyltransferase)
- Cdkn1c (cyclin dependent kinase inhibitor 1C)
- Cpap (centrosome assembly and centriole elongation protein)
- Csgalnact1 (chondroitin sulfate N-acetylgalactosaminyltransferase 1)
- Fgfr3 (fibroblast growth factor receptor 3)
- Hyal2 (hyaluronoglucosaminidase 2)
- Ifitm5 (interferon induced transmembrane protein 5)
- Kcnj2 (potassium inwardly-rectifying channel, subfamily J, member 2)
- Ptch1 (patched 1)
- Runx3 (runt related transcription factor 3)
- Tbx22 (T-box 22)
- Tent5a (terminal nucleotidyltransferase 5A)
- Tmem107 (transmembrane protein 107)
- Tnni2 (troponin I, skeletal, fast 2)
- Twsg1 (twisted gastrulation BMP signaling modulator 1)
